Organism: Homo sapiens
Source: Enrichr library Virus-Host PPI P-HIPSTer 2020
Set type: human proteins that interact, or are predicted to interact, with a virus or viral protein
Resource: http://phipster.org/

Genes (27):
- APP (amyloid beta precursor protein)
- ATM (ATM serine/threonine kinase)
- BAG3 (BAG cochaperone 3)
- BRCA1 (BRCA1 DNA repair associated)
- CTNNB1 (catenin beta 1)
- ELAVL1 (ELAV like RNA binding protein 1)
- GRB2 (growth factor receptor bound protein 2)
- NPM1 (nucleophosmin 1)
- RAD23B (RAD23 nucleotide excision repair protein B)
- SFN (stratifin)
- SQSTM1 (sequestosome 1)
- SRC (SRC proto-oncogene, non-receptor tyrosine kinase)
- STAT1 (signal transducer and activator of transcription 1)
- STAT3 (signal transducer and activator of transcription 3)
- SUMO1 (small ubiquitin like modifier 1)
- TAP2 (transporter 2, ATP binding cassette subfamily B member)
- TK1 (thymidine kinase 1)
- TRIM28 (tripartite motif containing 28)
- UBC (ubiquitin C)
- VCAM1 (vascular cell adhesion molecule 1)
- VCP (valosin containing protein)
- YWHAB (tyrosine 3-monooxygenase/tryptophan 5-monooxygenase activation protein beta)
- YWHAE (tyrosine 3-monooxygenase/tryptophan 5-monooxygenase activation protein epsilon)
- YWHAG (tyrosine 3-monooxygenase/tryptophan 5-monooxygenase activation protein gamma)
- YWHAH (tyrosine 3-monooxygenase/tryptophan 5-monooxygenase activation protein eta)
- YWHAQ (tyrosine 3-monooxygenase/tryptophan 5-monooxygenase activation protein theta)
- YWHAZ (tyrosine 3-monooxygenase/tryptophan 5-monooxygenase activation protein zeta)

Gene set: Human papillomavirus 146 replication protein (gene: E1)
